# agammaglobulinemia 4

Organism: Xenopus laevis
Source: Alliance of Genome Resources disease annotations
Evidence codes: IEA electronic annotation

An agammaglobulinemia that has material basis in a mutation a homozygous mutation in the BLNK gene on chromosome 10q23.2.

Associated genes (2):
- blnk.S (B cell linker S homeolog): implicated via orthology, IEA based on BLNK (Hsa)
- blnk.L (B cell linker L homeolog): implicated via orthology, IEA based on BLNK (Hsa)

Identifier: DOID:0060027
Synonyms: AGM4; autosomal recessive agammaglobulinemia 4; autosomal recessive agammaglobulinemia due to BLNK defect; B cell linker protein deficiency; BLNK deficiency
Parent terms: is a autosomal recessive disease; is a agammaglobulinemia
